microRNA set: enzyme inhibitor activity (GO:0004857)
Species: Homo sapiens
Database: miEAA, GO Annotations indirect mature

microRNAs (654):
hsa-miR-564, hsa-miR-548aq-3p, hsa-miR-4436b-5p, hsa-miR-101-3p, hsa-miR-4772-3p, hsa-miR-548b-5p, hsa-miR-365b-3p, hsa-miR-548aj-3p, hsa-miR-450a-1-3p, hsa-miR-519d-3p, hsa-miR-520h, hsa-miR-3152-3p, hsa-miR-4740-3p, hsa-miR-143-5p, hsa-miR-107, hsa-miR-215-5p, hsa-miR-1251-3p, hsa-miR-1273h-5p, hsa-miR-4645-5p, hsa-miR-3135b, hsa-miR-30d-5p, hsa-miR-3679-3p, hsa-miR-5582-5p, hsa-miR-382-3p, hsa-miR-196b-5p,
hsa-miR-136-5p, hsa-miR-221-3p, hsa-miR-1827, hsa-miR-8053, hsa-miR-4330, hsa-miR-525-3p, hsa-miR-555, hsa-miR-6131, hsa-miR-4761-3p, hsa-miR-4758-5p, hsa-miR-548w, hsa-miR-6880-5p, hsa-miR-4474-5p, hsa-miR-7703, hsa-miR-650, hsa-miR-548as-3p, hsa-miR-4257, hsa-miR-6852-5p, hsa-miR-1207-3p, hsa-miR-6126, hsa-miR-623, hsa-miR-6873-3p, hsa-miR-4676-5p, hsa-miR-619-5p, hsa-miR-7110-3p,
hsa-miR-7977, hsa-miR-548ac, hsa-miR-518e-5p, hsa-miR-145-3p, hsa-miR-6891-5p, hsa-miR-539-5p, hsa-miR-4768-5p, hsa-miR-149-5p, hsa-miR-1297, hsa-miR-5196-3p, hsa-miR-5196-5p, hsa-miR-6841-3p, hsa-miR-124-3p, hsa-miR-1206, hsa-miR-4298, hsa-miR-1305, hsa-miR-654-3p, hsa-miR-34c-5p, hsa-miR-139-5p, hsa-miR-4793-5p, hsa-miR-3152-5p, hsa-miR-548bb-5p, hsa-miR-4653-5p, hsa-miR-181c-5p, hsa-miR-6715b-5p,
hsa-miR-3150a-3p, hsa-miR-491-5p, hsa-miR-6742-3p, hsa-miR-548bb-3p, hsa-miR-34b-3p, hsa-miR-6134, hsa-miR-7162-3p, hsa-miR-3662, hsa-miR-6804-5p, hsa-miR-924, hsa-miR-378c, hsa-miR-3689d, hsa-miR-1229-3p, hsa-miR-5193, hsa-miR-218-5p, hsa-miR-708-5p, hsa-miR-16-5p, hsa-miR-1296-3p, hsa-miR-98-5p, hsa-miR-548k, hsa-miR-517-5p, hsa-miR-3689a-3p, hsa-miR-374b-5p, hsa-miR-6733-5p, hsa-miR-1271-5p,
hsa-miR-3121-5p, hsa-miR-302c-3p, hsa-miR-26a-5p, hsa-miR-128-3p, hsa-miR-6859-3p, hsa-miR-562, hsa-miR-6506-5p, hsa-miR-548am-5p, hsa-miR-185-5p, hsa-miR-4716-3p, hsa-miR-548c-3p, hsa-miR-27b-3p, hsa-miR-3913-3p, hsa-miR-6165, hsa-miR-4639-3p, hsa-miR-548av-5p, hsa-miR-135b-3p, hsa-miR-548au-5p, hsa-miR-4757-3p, hsa-miR-548h-3p, hsa-miR-6780a-5p, hsa-miR-324-3p, hsa-miR-186-5p, hsa-miR-2114-3p, hsa-miR-136-3p,
hsa-miR-19b-3p, hsa-miR-296-5p, hsa-miR-6833-5p, hsa-miR-4638-5p, hsa-miR-6076, hsa-miR-4645-3p, hsa-miR-132-3p, hsa-miR-3942-5p, hsa-miR-4487, hsa-miR-628-5p, hsa-miR-4438, hsa-miR-4747-5p, hsa-miR-4755-3p, hsa-miR-5007-3p, hsa-miR-4455, hsa-miR-6764-3p, hsa-miR-6746-5p, hsa-miR-4779, hsa-miR-1910-3p, hsa-miR-651-3p, hsa-miR-373-3p, hsa-miR-532-3p, hsa-miR-568, hsa-miR-181b-5p, hsa-miR-4269,
hsa-miR-193b-3p, hsa-miR-6768-5p, hsa-miR-5700, hsa-miR-1238-5p, hsa-miR-424-5p, hsa-miR-216a-5p, hsa-miR-1972, hsa-miR-3065-3p, hsa-miR-764, hsa-miR-891a-3p, hsa-miR-501-5p, hsa-miR-888-5p, hsa-miR-326, hsa-miR-204-5p, hsa-miR-6892-3p, hsa-miR-133a-5p, hsa-miR-103a-3p, hsa-miR-133b, hsa-let-7a-5p, hsa-miR-4252, hsa-miR-455-3p, hsa-let-7b-3p, hsa-miR-2392, hsa-miR-4643, hsa-miR-4731-3p,
hsa-miR-526a-5p, hsa-miR-4640-3p, hsa-miR-1306-5p, hsa-miR-378i, hsa-miR-4710, hsa-miR-2276-3p, hsa-miR-4275, hsa-miR-4666b, hsa-miR-6794-5p, hsa-miR-365a-3p, hsa-miR-6840-3p, hsa-miR-6867-5p, hsa-miR-520c-5p, hsa-miR-34a-3p, hsa-miR-302f, hsa-miR-548ae-3p, hsa-miR-10a-5p, hsa-let-7g-5p, hsa-miR-26a-1-3p, hsa-miR-519b-5p, hsa-let-7e-5p, hsa-miR-7-5p, hsa-miR-6513-5p, hsa-miR-3153, hsa-miR-1277-5p,
hsa-miR-6835-5p, hsa-miR-3136-3p, hsa-miR-3123, hsa-miR-7845-5p, hsa-miR-144-3p, hsa-miR-421, hsa-miR-6785-5p, hsa-miR-7155-3p, hsa-miR-8054, hsa-miR-93-3p, hsa-miR-1234-3p, hsa-miR-6719-3p, hsa-miR-519d-5p, hsa-miR-4751, hsa-miR-6779-5p, hsa-miR-155-3p, hsa-miR-511-3p, hsa-miR-4722-3p, hsa-miR-4801, hsa-miR-4753-5p, hsa-miR-877-3p, hsa-miR-495-3p, hsa-miR-23b-5p, hsa-miR-4526, hsa-miR-4777-5p,
hsa-miR-4668-5p, hsa-miR-192-3p, hsa-miR-185-3p, hsa-miR-302b-3p, hsa-miR-642a-5p, hsa-miR-200b-3p, hsa-miR-6732-5p, hsa-miR-543, hsa-miR-3934-3p, hsa-miR-637, hsa-miR-6763-5p, hsa-miR-548am-3p, hsa-miR-548l, hsa-miR-125a-3p, hsa-miR-485-5p, hsa-miR-6895-5p, hsa-miR-142-3p, hsa-miR-4662a-5p, hsa-miR-150-5p, hsa-miR-125b-5p, hsa-miR-494-3p, hsa-miR-3928-3p, hsa-miR-505-5p, hsa-let-7f-5p, hsa-miR-4745-5p,
hsa-miR-4278, hsa-miR-6794-3p, hsa-miR-4437, hsa-miR-302d-3p, hsa-miR-3173-3p, hsa-miR-4472, hsa-miR-518f-5p, hsa-miR-887-5p, hsa-miR-515-5p, hsa-miR-1272, hsa-miR-6851-5p, hsa-miR-6887-3p, hsa-miR-15a-5p, hsa-miR-216a-3p, hsa-miR-5692c, hsa-miR-3140-3p, hsa-miR-6885-5p, hsa-miR-6124, hsa-miR-20a-5p, hsa-miR-3122, hsa-miR-4667-3p, hsa-miR-523-5p, hsa-miR-1-3p, hsa-miR-6768-3p, hsa-miR-1281,
hsa-miR-5197-5p, hsa-miR-340-5p, hsa-miR-196a-5p, hsa-miR-4742-3p, hsa-miR-4661-3p, hsa-miR-6849-3p, hsa-miR-205-5p, hsa-miR-5088-3p, hsa-miR-6717-5p, hsa-miR-92b-3p, hsa-miR-766-3p, hsa-miR-6778-3p, hsa-miR-7161-5p, hsa-miR-581, hsa-miR-1976, hsa-miR-3973, hsa-miR-367-3p, hsa-miR-199b-5p, hsa-miR-4763-3p, hsa-miR-670-3p, hsa-miR-3689b-3p, hsa-miR-195-5p, hsa-miR-422a, hsa-miR-378h, hsa-miR-143-3p,
hsa-miR-510-3p, hsa-miR-6795-5p, hsa-miR-448, hsa-miR-6755-5p, hsa-miR-6507-3p, hsa-miR-378d, hsa-miR-1322, hsa-miR-5693, hsa-miR-30c-5p, hsa-miR-6783-3p, hsa-miR-4703-5p, hsa-miR-23b-3p, hsa-miR-660-3p, hsa-miR-4284, hsa-miR-10b-3p, hsa-miR-659-3p, hsa-miR-519c-5p, hsa-miR-32-3p, hsa-miR-548z, hsa-miR-19a-3p, hsa-miR-1343-3p, hsa-miR-548o-3p, hsa-miR-6809-3p, hsa-miR-206, hsa-miR-548ak,
hsa-miR-5089-5p, hsa-miR-92a-1-5p, hsa-miR-4755-5p, hsa-miR-219b-3p, hsa-miR-4786-3p, hsa-miR-548ar-5p, hsa-miR-4430, hsa-miR-1224-3p, hsa-miR-122-5p, hsa-miR-369-3p, hsa-miR-4695-5p, hsa-miR-583, hsa-miR-6736-3p, hsa-miR-34a-5p, hsa-miR-1915-5p, hsa-miR-6739-5p, hsa-miR-627-3p, hsa-miR-105-5p, hsa-miR-208b-3p, hsa-miR-129-5p, hsa-miR-7107-5p, hsa-miR-192-5p, hsa-miR-3680-3p, hsa-miR-625-3p, hsa-miR-106b-5p,
hsa-miR-181d-5p, hsa-miR-4736, hsa-miR-520g-3p, hsa-miR-1207-5p, hsa-miR-7109-5p, hsa-miR-522-5p, hsa-miR-3681-3p, hsa-miR-548n, hsa-miR-202-3p, hsa-miR-582-5p, hsa-miR-147a, hsa-miR-4289, hsa-miR-6727-3p, hsa-miR-625-5p, hsa-miR-6499-3p, hsa-miR-940, hsa-miR-96-5p, hsa-miR-3915, hsa-miR-6884-5p, hsa-miR-335-5p, hsa-miR-5009-3p, hsa-miR-30b-3p, hsa-miR-25-3p, hsa-miR-4738-5p, hsa-miR-6807-5p,
hsa-miR-451a, hsa-miR-95-5p, hsa-miR-6808-5p, hsa-miR-6503-3p, hsa-miR-3913-5p, hsa-miR-4802-3p, hsa-miR-409-3p, hsa-miR-548ae-5p, hsa-miR-6845-3p, hsa-miR-5011-3p, hsa-miR-5006-3p, hsa-miR-1302, hsa-miR-6823-3p, hsa-miR-4797-5p, hsa-miR-558, hsa-miR-302a-3p, hsa-miR-4282, hsa-miR-4689, hsa-miR-217-5p, hsa-miR-618, hsa-miR-29c-3p, hsa-miR-335-3p, hsa-miR-5684, hsa-miR-548o-5p, hsa-miR-16-1-3p,
hsa-miR-6780b-3p, hsa-miR-4465, hsa-miR-5695, hsa-miR-939-3p, hsa-miR-3190-3p, hsa-miR-6887-5p, hsa-miR-4325, hsa-miR-8057, hsa-miR-873-5p, hsa-let-7d-5p, hsa-miR-518d-5p, hsa-miR-4648, hsa-miR-377-5p, hsa-miR-559, hsa-miR-378f, hsa-miR-27a-5p, hsa-miR-7847-3p, hsa-miR-498-5p, hsa-miR-520g-5p, hsa-miR-6741-3p, hsa-miR-496, hsa-miR-6841-5p, hsa-miR-4778-3p, hsa-miR-760, hsa-miR-3934-5p,
hsa-miR-548ab, hsa-miR-155-5p, hsa-miR-4793-3p, hsa-miR-548ap-5p, hsa-miR-627-5p, hsa-miR-6516-3p, hsa-miR-134-5p, hsa-miR-6789-3p, hsa-miR-548j-5p, hsa-miR-92a-3p, hsa-let-7c-5p, hsa-miR-7151-3p, hsa-miR-7158-5p, hsa-miR-26b-5p, hsa-miR-6077, hsa-miR-6890-3p, hsa-miR-548as-5p, hsa-miR-6747-3p, hsa-miR-3612, hsa-miR-375-3p, hsa-miR-429, hsa-miR-4728-5p, hsa-miR-3606-3p, hsa-miR-4695-3p, hsa-miR-548i,
hsa-miR-518c-5p, hsa-miR-4673, hsa-miR-8485, hsa-miR-653-5p, hsa-miR-4480, hsa-miR-15b-5p, hsa-miR-665, hsa-miR-6086, hsa-miR-4726-5p, hsa-miR-548x-3p, hsa-miR-504-3p, hsa-miR-29a-5p, hsa-miR-4682, hsa-miR-378b, hsa-miR-3200-5p, hsa-miR-575, hsa-miR-4485-5p, hsa-miR-885-5p, hsa-miR-24-3p, hsa-miR-3148, hsa-miR-935, hsa-miR-633, hsa-miR-3652, hsa-miR-6797-3p, hsa-miR-2467-3p,
hsa-miR-6836-3p, hsa-miR-4752, hsa-miR-4722-5p, hsa-miR-548d-3p, hsa-miR-6817-3p, hsa-miR-548ah-3p, hsa-miR-126-3p, hsa-miR-4634, hsa-miR-6829-3p, hsa-miR-6516-5p, hsa-miR-6847-5p, hsa-miR-410-3p, hsa-miR-9-5p, hsa-miR-4655-5p, hsa-miR-6893-5p, hsa-miR-8069, hsa-miR-1179, hsa-miR-4681, hsa-miR-3124-3p, hsa-miR-1260b, hsa-miR-125a-5p, hsa-miR-3660, hsa-miR-1260a, hsa-miR-3670, hsa-miR-331-3p,
hsa-miR-4428, hsa-miR-1323, hsa-miR-363-3p, hsa-miR-6883-5p, hsa-miR-208a-3p, hsa-miR-4638-3p, hsa-miR-200c-3p, hsa-miR-4519, hsa-miR-138-5p, hsa-miR-4789-3p, hsa-miR-1247-3p, hsa-miR-328-5p, hsa-miR-205-3p, hsa-miR-519e-5p, hsa-miR-3921, hsa-miR-4481, hsa-miR-188-5p, hsa-miR-499a-5p, hsa-miR-519a-5p, hsa-miR-30b-5p, hsa-miR-1277-3p, hsa-miR-7156-3p, hsa-let-7i-5p, hsa-miR-6866-3p, hsa-miR-6833-3p,
hsa-miR-30a-5p, hsa-miR-6885-3p, hsa-miR-149-3p, hsa-miR-548a-5p, hsa-miR-3175, hsa-miR-548aq-5p, hsa-miR-939-5p, hsa-miR-548at-5p, hsa-miR-378e, hsa-miR-548ad-5p, hsa-miR-615-3p, hsa-miR-184, hsa-miR-1343-5p, hsa-miR-4433b-3p, hsa-miR-29b-3p, hsa-miR-4768-3p, hsa-miR-3191-5p, hsa-miR-3192-5p, hsa-miR-449b-5p, hsa-miR-17-5p, hsa-miR-6761-3p, hsa-miR-3614-3p, hsa-miR-3689c, hsa-miR-548h-5p, hsa-miR-4539,
hsa-miR-5698, hsa-miR-6854-5p, hsa-miR-6818-5p, hsa-miR-23a-5p, hsa-miR-330-5p, hsa-miR-30e-5p, hsa-miR-10b-5p, hsa-miR-548d-5p, hsa-miR-520c-3p, hsa-miR-6825-5p, hsa-miR-3160-3p, hsa-miR-22-3p, hsa-miR-21-5p, hsa-miR-548y, hsa-miR-6791-3p, hsa-miR-93-5p, hsa-miR-92a-2-5p, hsa-miR-4279, hsa-miR-223-5p, hsa-miR-32-5p, hsa-miR-548ay-5p, hsa-miR-146a-5p, hsa-miR-548v, hsa-miR-6838-5p, hsa-miR-199a-3p,
hsa-miR-7150, hsa-miR-7106-5p, hsa-miR-4469, hsa-miR-4753-3p, hsa-miR-607, hsa-miR-542-3p, hsa-miR-548j-3p, hsa-miR-199a-5p, hsa-miR-99a-5p, hsa-miR-142-5p, hsa-miR-6888-5p, hsa-miR-3664-3p, hsa-miR-548c-5p, hsa-miR-4780, hsa-miR-3616-3p, hsa-miR-548u, hsa-miR-7855-5p, hsa-miR-1307-3p, hsa-miR-484, hsa-miR-2276-5p, hsa-miR-595, hsa-miR-508-5p, hsa-miR-605-3p, hsa-miR-378a-3p, hsa-miR-502-5p,
hsa-miR-6828-5p, hsa-miR-4795-5p, hsa-miR-187-5p, hsa-miR-5692b, hsa-miR-4458, hsa-miR-374a-5p, hsa-miR-4447, hsa-miR-574-3p, hsa-miR-378g, hsa-miR-181a-5p, hsa-miR-4500, hsa-miR-140-5p, hsa-miR-488-3p, hsa-miR-765, hsa-miR-466, hsa-miR-30a-3p, hsa-miR-1228-3p, hsa-miR-6805-5p, hsa-miR-6730-3p, hsa-miR-4477a, hsa-miR-211-5p, hsa-miR-4302, hsa-miR-3622b-5p, hsa-miR-382-5p, hsa-miR-222-3p,
hsa-miR-449a, hsa-miR-6771-5p, hsa-miR-20b-5p, hsa-miR-4502, hsa-miR-194-5p, hsa-miR-6824-3p, hsa-miR-3942-3p, hsa-miR-125b-2-3p, hsa-miR-6511a-5p, hsa-miR-3617-5p, hsa-miR-1304-3p, hsa-miR-6799-5p, hsa-miR-130b-5p, hsa-miR-574-5p, hsa-miR-644a, hsa-miR-4640-5p, hsa-miR-3674, hsa-miR-182-5p, hsa-let-7b-5p, hsa-miR-1470, hsa-miR-6804-3p, hsa-miR-224-5p, hsa-miR-6732-3p, hsa-miR-100-5p, hsa-miR-4674,
hsa-miR-3925-5p, hsa-miR-497-5p, hsa-miR-641, hsa-miR-6716-5p
